Gene list: PRKAR1B
Species: Homo sapiens
Database: Harmonizome dataset KEA Substrates of Kinases
Description: protein kinase, cAMP-dependent, regulatory, type I, beta. Cyclic AMP-dependent protein kinase A (PKA) is an essential enzyme in the signaling pathway of the second messenger cAMP. Through phosphorylation of target proteins, PKA controls many biochemical events in the cell including regulation of metabolism, ion transport, and gene transcription. The PKA holoenzyme is composed of 2 regulatory and 2 catalytic subunits and dissociates from the regulatory subunits upon binding of cAMP.[supplied by OMIM, Jun 2009] (NCBI Entrez Gene Database, 5575)
Link: http://www.ncbi.nlm.nih.gov/gene/5575
Set type: kinase
Association: substrate-kinase associations from low-throughput or high-throughput phosphoproteomics data
Measurement: association by data aggregation

Genes (1):
- HLA-A (major histocompatibility complex, class I, A)
